# pemphigus

Organism: Homo sapiens
Source: Alliance of Genome Resources disease annotations
Evidence codes: IAGP association of genotype and phenotype; IDA direct assay; IEP expression pattern

An autoimmune disease of skin and connective tissue that is characterized by blistering of the outer layer of the skin and mucous membranes (mouth, nose, throat, eyes, and genitals), causing lesions and blisters that are easily ruptured.

Associated genes (10):
- CAST (calpastatin): implicated, IDA PMID:16314468
- CAT (catalase): marker, IEP PMID:22738420
- CD36 (CD36 molecule (CD36 blood group)): implicated, IDA PMID:21255096
- CD40 (CD40 molecule): implicated, IDA PMID:21255096
- CD40LG (CD40 ligand): marker, IEP PMID:17531537
- HLA-DQA1 (major histocompatibility complex, class II, DQ alpha 1): implicated, IAGP PMID:18780165
- HLA-DQB1 (major histocompatibility complex, class II, DQ beta 1): implicated, IAGP PMID:18780165
- HLA-DRB1 (major histocompatibility complex, class II, DR beta 1): implicated, IAGP PMID:18780165; IAGP PMID:9347787
- IL2 (interleukin 2): implicated, IDA PMID:6432916
- MBL2 (mannose binding lectin 2): marker, IEP PMID:21327568

Further genes annotated to more specific terms (7):
ATP2B1, ATP2B2, ATP2B3, ATP2B4, ATP2C1, ATP2C2, DSG3

Identifier: DOID:9182
Parent terms: is a autoimmune disease of skin and connective tissue; is a bullous skin disease
Child terms with annotated genes: Hailey-Hailey disease (6); pemphigus vulgaris (2)
